Relations of Homo sapiens RNF26 in curated interaction databases, through Pathway Commons

RNF26 interacts with ARF5 (BioGRID) [PMID 26186194]; AUP1 (BioGRID) [PMID 32614325]; BLVRA (BioGRID) [PMID 32614325]; CA2 (BioGRID) [PMID 32614325]; CALR (BioGRID) [PMID 36224200]; CANX (BioGRID) [PMID 36224200]; CUEDC2 (IntAct/BioGRID) [PMID 26186194, 28514442, 33961781]; CYB5R3 (BioGRID) [PMID 26186194]; EEF1A2 (BioGRID) [PMID 26186194]; EIF2S2 (BioGRID) [PMID 26186194]; ENDOD1 (BioGRID) [PMID 32614325]; EPS15 (BioGRID) [PMID 27368102]; ETF1 (IntAct/BioGRID) [PMID 26186194, 28514442]; FAF2 (BioGRID) [PMID 32614325]; IMMT (BioGRID) [PMID 32614325]; INCA1 (IntAct/BioGRID) [PMID 21750715]; LDAF1 (BioGRID) [PMID 33961781]; LRCH3 (BioGRID) [PMID 32614325]; LRRFIP2 (BioGRID) [PMID 32614325]; MESD (BioGRID) [PMID 33961781]; MTX2 (BioGRID) [PMID 32614325]; NAA50 (IntAct/BioGRID) [PMID 28514442, 33961781]; NME2P1 (IntAct/BioGRID) [PMID 26186194, 28514442, 33961781]; PDE2A (BioGRID) [PMID 33087821]; PRMT8 (BioGRID) [PMID 33961781].
RNF26 interacts with PSME1 (IntAct/BioGRID) [PMID 26186194, 28514442]; PSME2 (IntAct/BioGRID) [PMID 28514442, 33961781]; RAB11FIP1 (BioGRID) [PMID 32614325]; RAB1B (BioGRID) [PMID 26186194]; RAB2A (BioGRID) [PMID 26186194]; RAB6A (BioGRID) [PMID 26186194]; RBM26 (BioGRID) [PMID 26186194]; RNFT1 (BioGRID) [PMID 32614325]; SAMM50 (BioGRID) [PMID 32614325]; SPECC1L (BioGRID) [PMID 32614325]; SQSTM1 (BioGRID) [PMID 27368102]; STING1 (BioGRID) [PMID 25254379, 35281267]; STOM (BioGRID) [PMID 26186194]; TAX1BP1 (BioGRID) [PMID 27368102]; TIAL1 (BioGRID) [PMID 32614325]; TIMM44 (BioGRID) [PMID 32614325]; TMCO1 (BioGRID) [PMID 32614325]; TMED1 (BioGRID) [PMID 32614325]; TMEM33 (BioGRID) [PMID 32614325]; TMEM43 (BioGRID) [PMID 32614325]; TOLLIP (BioGRID) [PMID 27368102]; UBE2D1 (IntAct/BioGRID) [PMID 19549727, 32614325]; UBE2D2 (IntAct/BioGRID) [PMID 19549727, 19690564]; UBE2D3 (IntAct/BioGRID) [PMID 19549727, 19690564]; UBE2D4 (IntAct/BioGRID) [PMID 19549727].
RNF26 interacts with UBE2E1 (IntAct/BioGRID) [PMID 19549727]; UBE2G2 (IntAct/BioGRID) [PMID 19690564]; UBE2J1 (BioGRID) [PMID 33472082]; UBE2Q1 (IntAct/BioGRID) [PMID 19690564]; UBE2U (IntAct/BioGRID) [PMID 19690564]; UBE2W (IntAct/BioGRID) [PMID 19549727, 19690564]; USP15 (BioGRID) [PMID 27368102]; ZMPSTE24 (IntAct/BioGRID) [PMID 26186194, 28514442, 33961781]; ZNF143 (IntAct/BioGRID) [PMID 26186194, 28514442, 33961781].